MP_TRUNK_CURL
Mus musculus, MSigDB 2026.2.Mm, Mammalian Phenotype Ontology

posture of the trunk in a curled position

Exact source: MP:0001512

Members (47):
Ascc2 Camsap3 Ccnd2 Cdh23 Chd7 Chrng Cib3 Ckap4 Crim1 Cyba Dcbld2 Dnaaf4 Dscam Eif4a2 Elmod1 Fbxo45 Fdxacb1 Frrs1l Gabra2 Herc3 Kcne1 Kctd1 Lepr Lmod2 Memo1
Mier1 Mta3 Myo7a Mysm1 Ndufs4 Npr2 Nptn Nrxn2 Nsd3 Ogfod3 Pex2 Phyh Pycr2 Slc12a5 Smurf1 Sox14 Spns2 Strbp Tfeb Timd6 Tor1a Ush1c
